negative regulation of T cell cytokine production (GO:0002725)
Rattus norvegicus, miEAA, GO Annotations indirect mature

microRNAs (1):
- rno-miR-21-5p
